Disease: pericardial effusion
Species: Rattus norvegicus
Database: Rat Genome Database disease ontology annotations
Description: A pericardium disease that is characterized by an abnormal accumulation of fluid in the pericardial cavity.
Identifier: DOID:118
Synonyms: chylopericardium; chylopericardiums; pericardial effusions
Parent terms: is a pericardium disease
Child terms with annotated genes: cardiac tamponade (1)
Evidence codes: ISO sequence orthology

Genes annotated directly (9):
- Alpl (alkaline phosphatase, biomineralization associated): ISO from ClinVar PMID:10332035
- Aars2 (alanyl-tRNA synthetase 2, mitochondrial): ISO from ClinVar PMID:21549344
- Pkd1 (polycystin 1, transient receptor potential channel interacting): ISO from ClinVar PMID:17574468
- Ptgs2 (prostaglandin-endoperoxide synthase 2): ISO from CTD PMID:20801906
- Creld1 (CRELD disulfide isomerase 1): ISO from ClinVar PMID:25741868
- Il10 (interleukin 10): severity, ISO PMID:16360340
- Serpina11 (serpin family A member 11): ISO from ClinVar PMID:25741868
- Plat (plasminogen activator, tissue type): ISO from CTD PMID:9633741
- Hadhb (hydroxyacyl-CoA dehydrogenase trifunctional multienzyme complex subunit beta): ISO from ClinVar PMID:25741868
